CHEMBL219375
Homo sapiens, DSigDB

Evidence: ChEMBL activity

Targets (1):
- SSTR2 (somatostatin receptor 2)
